RNA ligase (GTP) activity
Bos taurus, Gene Ontology annotations

Catalysis of the joining of an RNA with 3'-phosphate or 2',3'-cyclic-phosphate ends to an RNA with 5'-hydroxy ends according to either (i) a 3'-end 3'-phospho-ribonucleotide-RNA + a 5'-end dephospho-ribonucleoside-RNA + GTP = a ribonucleotidyl-ribonucleotide-RNA + diphosphate + GMP; or (ii) a 3'-end 2',3'-cyclophospho-ribonucleotide-RNA + a 5'-end dephospho-ribonucleoside-RNA + GTP + H2O = a ribonucleotidyl-ribonucleotide-RNA + diphosphate + GMP + H+.

Identifier: GO:0170057
Synonyms: 3'-phosphate/5'-hydroxy nucleic acid ligase activity
Parent terms: is a RNA ligase activity
Aspect: molecular function
Evidence codes: IBA biological aspect of ancestor; IEA electronic annotation; ISS sequence or structural similarity

Genes annotated directly (2):
- RTCB (RNA 2',3'-cyclic phosphate and 5'-OH ligase): enables, IEA; ISS; IBA
- TSLIG1 (tRNA splicing ligase complex subunit 1): contributes to, IEA
